Organism: Caenorhabditis elegans
Source: Gene Ontology annotations
Aspect: biological process
Evidence codes: IMP mutant phenotype; NAS non-traceable author statement

Genes annotated directly (6):
- ife-3 (Eukaryotic translation initiation factor 4E-3): involved in, NAS PMID:31147388
- tofu-6 (Embryonic developmental protein tofu-6): involved in, NAS PMID:31147388
- erh-2 (Enhancer of rudimentary homolog 2): involved in, NAS PMID:31147388
- prg-1 (Piwi-like protein 1): involved in, IMP PMID:18571452
- pid-1 (Protein pid-1): involved in, NAS PMID:31147388
- pid-3 (Protein pid-3): involved in, NAS PMID:31147388

Complexes and other annotated entities (1):
- PETISCO, pid-1 variant: involved in, NAS PMID:31147388

GO term: 21U-RNA metabolic process
The chemical reactions and pathways involving 21U-RNAs, a class of single-stranded RNA molecules of about 21 nucleotides in length characterized by a uridine 5'-monophosphate and a modified 3' end resistant to periodate degradation. 21U-RNAs are derived from distinct, autonomously expressed loci within the genome.
Identifier: GO:0034585
Synonyms: 21U-RNA metabolism
Parent terms: is a RNA metabolic process
